GO term: transporter activity
Species: Candidozyma auris
Database: Gene Ontology annotations
Description: Enables the directed movement of substances (such as macromolecules, small molecules, ions) into, out of or within a cell, accross or in between cells.
Identifier: GO:0005215
Parent terms: is a molecular_function
Child terms with annotated genes: transmembrane transporter activity (418); lipid transfer activity (2); intramembrane lipid carrier activity (6); protein transporter activity (1)
Aspect: molecular function
Further genes annotated only to more specific terms: 415
Evidence codes: IEA electronic annotation

Genes annotated directly: enables, IEA (33):
- CJI97_001556
- CJI97_003112
- B9J08_002823
- B9J08_000175
- CJI97_005044
- PMR1 (Ca(2+)/Mn(2+)-transporting P-type ATPase PMR1)
- B9J08_001581
- B9J08_001774
- B9J08_002173
- CJI97_002493
- CJI97_000494
- B9J08_004344
- B9J08_000969
- CJI97_002844
- B9J08_002491
- B9J08_000018
- CJI97_000757
- CJI97_000444
- B9J08_002855
- CJI97_004252
- B9J08_004766
- B9J08_002346
- CJI97_004726
- CJI97_000946
- CJI97_003903
- CJI97_002000
- CJI97_001583
- CJI97_004563
- CJI97_000434
- CJI97_005458
- CJI97_000104
- CJI97_005208
- B9J08_000435
